Organism: Homo sapiens
Source: MSigDB 2026.2.Hs, GO biological process

Members (7):
CD81, FOXP1, MIR18A, MIR19A, NFAM1, PRKCH, STAP1

Gene list: GOBP_POSITIVE_REGULATION_OF_B_CELL_RECEPTOR_SIGNALING_PATHWAY
positive regulation of B cell receptor signaling pathway
Exact source: GO:0050861
